GO term: ITP diphosphatase activity
Species: Bos taurus
Database: Gene Ontology annotations
Description: Catalysis of the reaction: ITP + H2O = IMP + H+ + diphosphate.
Identifier: GO:0036220
Synonyms: inosine-5'-triphosphate pyrophosphohydrolase activity; ITP pyrophosphatase activity
Parent terms: is a nucleoside triphosphate diphosphatase activity
Aspect: molecular function
Evidence codes: IBA biological aspect of ancestor; IEA electronic annotation

Genes annotated directly (1):
- ITPA (inosine triphosphatase): enables, IEA; IBA
